Skraban-Deardorff syndrome
Homo sapiens, GenCC gene-disease validity submissions

Identifier: MONDO:0054636

Genes (1):
- WDR26 (WD repeat domain 26): definitive (autosomal dominant, ClinGen) PMID:28686853 PMID:33506510; strong (autosomal dominant, Illumina) PMID:15378603 PMID:28686853; strong (autosomal dominant, Labcorp Genetics (formerly Invitae)) PMID:28686853; definitive (autosomal dominant, G2P) PMID:28686853; 2 more
